delayed onset of protein phosphorylation during mitosis
Schizosaccharomyces pombe, PomBase single-locus phenotype annotations

A cellular process phenotype observed in the vegetative growth phase of the life cycle in which the phosphorylation of one or more specific proteins, or of specific protein sites, begins later than normal during mitosis.

Identifier: FYPO:0002831
Synonyms: delayed onset of protein phosphorylation during mitosis during vegetative growth; delayed onset of protein/peptide phosphorylation during mitosis; delayed protein phosphorylation during mitosis
Parent terms: is a delayed onset of protein phosphorylation during vegetative growth

Genes whose perturbation gives this phenotype (1):
- srb10 (mediator complex cyclin-dependent protein kinase subunit Srb10): cdk8-D158A (amino_acid_mutation, Not assayed or wild type, Western blot assay) PMID:22451489
